# group 3 innate lymphoid cell, thymus

Organism: Homo sapiens
Source: Human Reference Atlas ASCT+B tables
Organ: thymus
References: https://doi.org/10.1126/science.aay3224; https://doi.org/10.3389/fimmu.2017.01047

Gene markers (10):
CD52, TMIGD2, KLRB1, TRDC, IL7R, KRT86, JAML, LST1, S100A4, LTB

Protein markers (4):
CD117+ CD127+ CD161+ NKp44+

Located in: medulla of thymus
